Organism: Mus musculus
Source: Gene Ontology annotations
Aspect: cellular component
Evidence codes: IDA direct assay; ISO sequence orthology

Genes annotated directly (4):
- Vamp8 (vesicle-associated membrane protein 8): located in, IDA PMID:18535671
- Rapgef3 (Rap guanine nucleotide exchange factor (GEF) 3): located in, ISO
- Kcnq1 (potassium voltage-gated channel, subfamily Q, member 1): is active in, IDA (part of epithelial cell; part of trachea) PMID:11527966; IDA PMID:11889581; IDA PMID:16896189
- Kcne3 (potassium voltage-gated channel, Isk-related subfamily, gene 3): is active in, IDA (part of epithelial cell; part of trachea) PMID:11527966

GO term: basolateral part of cell
The region of a cell situated by the cell sides which interface adjacent cells and near the base. Often used in reference to animal polarized epithelial cells.
Identifier: GO:1990794
Parent terms: is a cellular anatomical structure; part of basal part of cell; part of lateral part of cell
